# GABPA (GA binding protein transcription factor subunit alpha)

Organism: Homo sapiens
Source: TransmiR v3, literature

Activated microRNAs (15):
- hsa-mir-106b: Human Umbilical Vein Endothelial Cells, ChIP; endothelial cells, ChIP; PMID 29161413
- hsa-mir-1246: cytotrophoblasts, ChIP; PMID 29546425
- hsa-mir-125b-1: NB4, ChIP; PMID 34047481
- hsa-mir-129: Huh7;HEK-293T, ChIP, Luciferase reporter assay; PMID 30852137
- hsa-mir-144: H1299;A549, ChIP, Luciferase reporter assay; PMID 30542710
- hsa-mir-181c: HEK-293, ChIP, Luciferase reporter assay; PMID 28976551
- hsa-mir-196a-1: HEK-293T, Luciferase reporter assay; PMID 35163707
- hsa-mir-21: umbilical vein endothelial cells, ChIP-seq; PMID 32683448
- hsa-mir-23a: SW480, ChIP; PMID 33301881
- hsa-mir-24-2: SW480, ChIP; PMID 33301881
- hsa-mir-25: Human Umbilical Vein Endothelial Cells, ChIP; endothelial cells, ChIP; PMID 29161413
- hsa-mir-34a: HCT116, ChIP; PMID 37210578, 37898661
- hsa-mir-34b: HCT116, ChIP; PMID 37898661
- hsa-mir-34c: HCT116, ChIP; PMID 37210578
- hsa-mir-93: endothelial cells, ChIP; Human Umbilical Vein Endothelial Cells, ChIP; PMID 29161413

Repressed microRNAs (2):
- hsa-mir-100: umbilical vein endothelial cells, ChIP-seq; PMID 32683448
- hsa-mir-17: HEK-293T, ChIP, Luciferase reporter assay; HEK-293T;multiple myeloma cells, ChIP, Luciferase reporter assay; PMID 34495404, 31423010

microRNAs reported both ways (1):
- hsa-mir-27a: SW480, ChIP; H1299, ChIP-seq; PMID 33301881, 36309619
